Gene set: PMC5601642-oncotarget-08-58172.nxml--Up Regulated
Species: Homo sapiens
Database: Enrichr library Rummagene signatures
Study: PMC5601642
Set type: gene sets mined from supplementary tables of open-access papers
Resource: https://rummagene.com/

Labelled up (8):
- KRT14 (keratin 14)
- ATP1A2 (ATPase Na+/K+ transporting subunit alpha 2)
- THSD7B (thrombospondin type 1 domain containing 7B)
- KRT5 (keratin 5)
- ARHGAP36 (Rho GTPase activating protein 36)
- KRT16 (keratin 16)
- TFPI2 (tissue factor pathway inhibitor 2)
- PPP4R4 (protein phosphatase 4 regulatory subunit 4)
